Organism: Homo sapiens
Source: Harmonizome dataset TargetScan Predicted Conserved microRNA Targets
Set type: microRNA
Association: target gene-microRNA associations predicted using conserved miRNA seed sequences
Measurement: association by computational motif search

Genes (261):
UST, TMCC3, ZC3H4, SPOCK2, NDUFAF5, ALB, MTSS1, VTA1, OLFML1, ZFTA, MMP24, SLC39A9, SZRD1, MEGF11, TCAF1, FOXK2, IKBKE, ZBTB10, OTUD4, MED14, GABRB2, CRB1, PIK3AP1, MXRA7, CDC23,
GTF3C2, XK, PABPC5, CLVS1, RABL3, ZNF275, AGPAT1, ARF4, PTEN, TBC1D5, DYNLL1, EPB41L5, SELENOT, AHNAK, AP3M2, CD163, SRRM4, MGST3, SGSM1, RAB27A, PPARGC1A, ENPP6, MAPK10, LMLN, FOXL1,
GPRASP2, ZZEF1, REEP3, OPCML, ARHGAP36, DCAF7, UNC5D, USF3, ARMCX5-GPRASP2, AMD1, ZCCHC8, RNGTT, ANO4, CREBL2, RGS2, ARHGAP5, CMTM6, GSS, LRP5L, SLC24A2, RC3H1, KIAA0408, NFIB, THRB, PARP16,
SMCHD1, SOX5, SAP130, ARHGAP44, LRRC7, VCAN, STX5, AMPD3, JPT2, GNB4, RORA, HSPB7, ANK1, KHNYN, GAB2, RBMS3, RAPGEF5, UBAP2L, DOCK5, RBM25, IER5L, C5orf63, CORO2B, SYN3, QTMAN,
SMG1, RUSC2, KPNA1, STK4, NKAIN1, LDLRAP1, DLG3, TNKS, MTCL2, RNF41, TBL1X, SCNN1A, NELFE, EEF2K, CEP68, CHD3, ATAD2B, PRPF3, XPO5, MTMR6, ARL4C, RASSF5, ALKBH1, RGL1, HMBOX1,
KPNA3, SMAP2, GSE1, AKIP1, EFHD1, GOSR2, DPF2, GGA2, MEF2D, RAB34, SLC48A1, MAPKAPK3, ZC3H7B, EFCC1, PTPN1, SLC39A10, FRMD5, PSD3, CELF6, PHC2, PSMD8, ABHD2, EDEM3, GJA4, KLC2,
CCDC97, PHLPP2, IL13, RAB11FIP5, ST14, THEMIS2, ZNF831, MTMR3, SMIM43, NFIX, HDAC5, LRRTM3, PAFAH2, MCMBP, C11orf68, RAB9B, TSC22D3, LRRC15, PCBP2, SH3KBP1, SHISA9, PTGES, PLPPR2, TCF7, WHRN,
GRAPL, NEMP1, PTAR1, TNFRSF1B, CEP85, KIAA1549, RBSN, UBR5, EEFSEC, HS2ST1, STXBP5L, KCNJ11, HIF1AN, TPM3, CSRNP3, FAM53C, CPLX3, ARFGEF3, MN1, PLEKHA6, ITGA5, BTRC, SHROOM4, SHE, SFMBT2,
STX17, CYB5R3, EIF4B, PPP3CA, FOXP2, ATP11A, ZCCHC14, SOX11, SMDT1, KCMF1, AP2B1, WNT3A, IL2RB, PPARGC1B, PRCD, PPP1R9A, MBNL3, APBA1, ACVRL1, LOC253044, FKBP4, RETREG3, NXPH3, ONECUT2, CREB5,
HAPSTR1, PDPR, IFNLR1, HIC2, RUNX1, ABI2, ZNF81, METTL8, SP1, PAG1, DIPK2B, ZFP14, CBX5, TRAM2, KIAA0319, FOSB, MED29, CLCN5, PPP1R9B, KIAA1549L, STRN, VSIR, NALF2, TET2, KLHDC10,
HS6ST3, DNAJB2, COMMD2, PRKCA, ADGRL1, MAP3K3, RAB22A, SESTD1, GTPBP1, MGAT4A, INKA2

Set: hsa-miR-3929
Link: http://www.targetscan.org/cgi-bin/targetscan/vert_70/targetscan.cgi?mirg=hsa-miR-3929
